endomembrane system
Caenorhabditis elegans, Gene Ontology annotations

A collection of membranous structures involved in transport within the cell. The main components of the endomembrane system are endoplasmic reticulum, Golgi bodies, vesicles, cell membrane and nuclear envelope. Members of the endomembrane system pass materials through each other or though the use of vesicles.

Identifier: GO:0012505
Parent terms: is a cellular anatomical structure
Child terms with annotated genes: nuclear envelope (126); endosome (207); endoplasmic reticulum (630); Golgi apparatus (378); clathrin-coated pit (11); transport vesicle (84); secretory granule (26); retromer complex (5); nuclear outer membrane-endoplasmic reticulum membrane network (379); omegasome (1)
Aspect: cellular component
Further genes annotated only to more specific terms: 1125
Evidence codes: EXP inferred from experiment; IBA biological aspect of ancestor; IDA direct assay; IEA electronic annotation; NAS non-traceable author statement

Genes annotated directly (9):
- dpy-11 (Thioredoxin-related transmembrane protein 1): is active in, IDA PMID:11874914; IBA
- rab-21 (Ras-related protein Rab-21): is active in, IBA | located in, IEA
- arf-6 (ADP-ribosylation factor 6): located in, IDA PMID:14565969
- rme-1 (Dynamin-type G domain-containing protein): located in, IDA PMID:11389442
- glp-1 (glp-1/Notch intracellular domain): located in, IDA PMID:7607080
- ced-9 (Apoptosis regulator ced-9): located in, EXP PMID:10688797; EXP PMID:9027313; IEA
- apy-1 (Apyrase apy-1): located in, NAS PMID:18216284; IEA
- rab-19 (Ras-related protein Rab-43): is active in, IBA | located in, IEA
- ret-1 (Reticulon-like protein): located in, IDA PMID:12054525

Genes annotated directly: located in, IEA (111):
- unc-108 (Ras-related protein Rab-2)
- rab-8 (Ras-related protein Rab-8A)
- dhhc-2 (Palmitoyltransferase)
- tor-2 (Torsin)
- nhx-3 (putative Na(+)/H(+) antiporter nhx-3)
- T08D2.6 (uncharacterized protein)
- ergi-2 (Endoplasmic reticulum-Golgi intermediate compartment protein 2)
- cTel55X.1 (Androgen-induced gene 1 protein;FAR-17a/AIG1-like protein)
- C37E2.3 (FAR-17a/AIG1-like protein)
- latd-1 (Lysosomal-Associated Transmembrane Domain containing)
- lrp-2 (EGF-like domain-containing protein)
- W03A5.2 (uncharacterized protein)
- aps-2 (AP complex subunit sigma)
- aqp-4 (Aquaporin)
- nipa-1 (Magnesium transporter NIPA2)
- R02F11.3 (Cation efflux protein cytoplasmic domain-containing protein)
- rme-2 (EGF-like domain-containing protein)
- nstp-6 (Nucleotide Sugar TransPorter family)
- nstp-7 (Nucleotide Sugar TransPorter family)
- uda-1 (Nucleoside-diphosphatase uda-1)
- nstp-2 (UDP-xylose and UDP-N-acetylglucosamine transporter)
- ppk-3 (1-phosphatidylinositol-3-phosphate 5-kinase)
- acl-7 (Phospholipid/glycerol acyltransferase domain-containing protein)
- F11E6.6 (uncharacterized protein)
- lrx-1 (LRP X(cross)-hybridizing)
- T19A6.4 (Transmembrane protein 144)
- emc-5 (Membrane magnesium transporter)
- eas-1 (putative Golgi transport protein 1)
- snx-6 (PX domain-containing protein;Sorting nexin/Vps5-like C-terminal domain-containing protein)
- slmp-1 (FHA domain-containing protein)
- aex-6 (small monomeric GTPase)
- jph-1 (Junctophilin-1)
- haf-4 (ABC-type antigen peptide transporter)
- pgap-3 (Post-GPI attachment to proteins factor 3)
- tat-3 (Phospholipid-transporting ATPase)
- suco-1 (SUN domain-containing protein)
- C30F12.3 (Conserved plasma membrane protein)
- ooc-5 (Torsin-like protein)
- Y47G6A.5 (Tyrosine-protein kinase)
- pst-1 (Adenosine 3'-phospho 5'-phosphosulfate transporter 1)
- ugtp-1 (UDP-galactose translocator 1)
- swt-7 (Sugar transporter SWEET)
- F21F3.6 (DUF4149 domain-containing protein)
- Y60A3A.19 (Protein YIPF)
- vacl-14 (Protein VAC14 homolog)
- C05C12.6 (uncharacterized protein)
- hut-1 (UAA transporter)
- Y73B6BL.31 (Sugar phosphate transporter domain-containing protein)
- F27D4.7 (Vesicle transport protein)
- sftd-3 (Vesicle transport protein)
- lrpc-1 (Chitin-binding type-2 domain-containing protein)
- sec-22 (Vesicle-trafficking protein SEC22b)
- haf-9 (ABC-type antigen peptide transporter)
- C42C1.19 (MFS domain-containing protein;Major facilitator superfamily (MFS) profile domain-containing protein)
- C37E2.2 (FAR-17a/AIG1-like protein)
- cln-3.2 (Battenin)
- rap-2 (small monomeric GTPase)
- nstp-3 (UDP-galactose transporter)
- F32D8.14 (Protein YIPF)
- uso-1 (Uso1_p115_head domain-containing protein)
- amph-1 (Amphiphysin)
- C33A11.2 (Aa_trans domain-containing protein)
- apb-1 (AP complex subunit beta)
- zipt-9 (Zinc transporter ZIP9)
- ergi-1 (Endoplasmic reticulum-Golgi intermediate compartment protein 1)
- F47B8.10 (Major facilitator superfamily (MFS) profile domain-containing protein)
- vti-1 (t-SNARE coiled-coil homology domain-containing protein)
- ZK1073.2 (uncharacterized protein)
- cln-3.1 (Battenin)
- K07G5.5 (Cation efflux protein cytoplasmic domain-containing protein)
- F09B12.5 (Low-density lipoprotein receptor-related protein 2)
- spg-20 (Inheritance of peroxisomes protein 1)
- pges-2 (Prostaglandin E synthase 2)
- nucb-1 (NUCB1-like N-terminal domain-containing protein)
- ile-2 (L-type lectin-like domain-containing protein)
- PDB1.1 (Cation efflux protein cytoplasmic domain-containing protein)
- C05E11.3 (uncharacterized protein)
- dct-11 (DAF-16/FOXO Controlled, germline Tumor affecting)
- C49A1.10 (MARVEL domain-containing protein)
- vamp-7 (V-SNARE coiled-coil homology domain-containing protein)
- F09F9.5 (MARVEL domain-containing protein)
- mrp-3 (ABC transmembrane type-1 domain-containing protein)
- ile-1 (L-type lectin-like domain-containing protein)
- kqt-3 (Potassium voltage-gated channel subfamily KQT member 1)
- ergi-3 (Endoplasmic reticulum-Golgi intermediate compartment protein 3)
- ril-2 (RNAi-Induced Longevity)
- gcc-1 (GRIP domain-containing protein)
- ric-19 (Resistance to inhibitors of cholinesterase protein 19)
- tor-1 (Torsin)
- srf-3 (UDP-galactose/UDP-N-acetylglucosamine transporter srf-3)
- ceh-93 (Homeobox domain-containing protein)
- swt-6 (Sugar transporter SWEET)
- F49C12.6 (Transmembrane protein 144)
- dhc-1 (Dynein heavy chain, cytoplasmic)
- figo-1 (SAC domain-containing protein)
- nstp-8 (Nucleotide Sugar TransPorter family)
- C29H12.2 (Sugar phosphate transporter domain-containing protein)
- tat-6 (Phospholipid-transporting ATPase)
- swt-5 (Sugar transporter SWEET)
- tmem-138 (Transmembrane protein 138)
- imp-1 (IntraMembrane Protease (IMPAS) family)
- apd-3 (AP-3 complex subunit delta;AP-3 complex subunit delta domain-containing protein)
- rsd-3 (ENTH domain-containing protein)
- F56C9.3 (Cation efflux protein cytoplasmic domain-containing protein)
- C37E2.10 (FAR-17a/AIG1-like protein)
- mfsd-8.5 (Major facilitator superfamily (MFS) profile domain-containing protein)
- vps-32.1 (Charged multivesicular body protein 4b)
- Y73E7A.3 (Solute carrier family 35 member F1;Solute carrier family 35 member F2)
- Y56A3A.2 (Membrane-bound transcription factor site-2 protease)
- gldi-2 (EGF-like domain-containing protein)
- ragc-1 (Ras-related GTP-binding protein C)

Genes annotated directly: is active in, IBA (51):
acl-11, acl-12, acl-13, acl-14, acl-8, acl-9, algn-2, bus-18, C15C8.4, C15H9.4, C36B7.6, C56E6.2, cdkr-3, chil-10, chil-14, E04F6.4, epg-3, F09E5.11, F09G2.8, F54F2.9, glo-1, gpap-1, hpo-11, hpo-28, ifta-2,
mig-14, R166.2, rab-1, rab-14, rab-18, rab-28, rab-5, rab-6.1, rab-6.2, rnf-145, sel-11, syx-16, syx-17, syx-2, syx-3, syx-4, syx-5, syx-7, T05C3.6, T13H5.8, tag-131, trap-4, unc-64, vem-1, Y116A8C.10,
Y51A2D.13
